Organism: Homo sapiens
Source: Harmonizome dataset TargetScan Predicted Nonconserved microRNA Targets
Set type: microRNA
Association: target gene-microRNA associations predicted using nonconserved miRNA seed sequences
Measurement: association by computational motif search

Genes (438):
SLC39A8, POP1, SMC3, ACTR6, CLIP1, PCDHB14, ZNF318, TES, CNOT10, ARL6, TMEM14EP, AVEN, ECHDC1, POLR1B, LZTS1, RAD54B, SLC30A5, EBPL, MOB3C, GTPBP4, SLC35F3, THRB, ATP6V0E1, MMP20, SBSPON,
JRKL, NET1, KDM8, NIPAL1, DHX15, PRKAR2B, CADPS2, RBL1, OR51I2, MMP16, MED18, PCNX4, PIGA, EDIL3, FBLN1, SSBP1, SCG5, DEPDC1B, MUC15, EVA1A, GNA12, HCRTR1, CHN1, ZNF599, TM4SF4,
SPHAR, GLYCTK, CBY1, SLC1A3, ABCC12, MB21D2, EIF1AY, B3GNT2, GALNT15, SETD2, MAN2B2, ZNF227, UNC93A, RTN4IP1, CCPG1, BPGM, SOX5, COIL, GALR1, BCL2L10, ZNF441, COA3, GORAB, DNAJB7, PRR15L,
MAP7, KCNG3, LCN10, ZNF575, ACBD4, TTPAL, TRIM11, IGFN1, STRBP, DCP2, ELMO1, VPS26A, GCC1, HSF5, PFDN1, FLG2, NAT16, UGT3A1, GRPEL1, KRT73, NSUN4, ODAPH, TIMP4, HMGCS1, MRAP2,
RPS20, ZNF576, CCDC43, ALDH1B1, SIAH2, PDE1A, DHCR24, ACP3, CD5, RNF212, ATAD2, ZNF16, PTPN11, SLC12A9, HSPBAP1, NSRP1, KLRF1, GCNT2, PLCB1, ST6GALNAC1, TLR8, GPR20, PNO1, ZNF416, ANKDD1A,
TM6SF1, LUZP1, DENND10, COLQ, BRI3, SLC25A23, PJA2, ZNF69, CCDC174, LTA, NMNAT1, NSUN2, EPB41L4B, SELENOT, RALGPS2, XPNPEP1, RASGRP1, ARID3B, SLC6A6, MRPL52, RRP36, GUCY1B1, FYB1, RNF168, HCFC2,
A1CF, ANAPC16, TCHP, SYNCRIP, GFRA1, SLC19A3, PRRC1, MMRN2, FAM185A, CARHSP1, LVRN, ST7L, WDR59, MMACHC, USP43, SP1, PCSK6, PPA2, DNAJC6, LEFTY1, SMIM17, TOR1A, REG4, SFTPD, LAD1,
CREB1, ANTXR1, ZRANB1, MCTP2, ZIM3, CSNK1G3, ACTR8, GCFC2, SBNO1, RBM3, SLBP, ANKRD23, ACTG1, NR4A2, SLC25A43, DCTN5, CNOT7, DGCR6L, C8orf44, GLI2, VAT1L, KPNB1, ZNF555, MLLT10, LRIG1,
DGCR6, CEP170, ZFR2, ZKSCAN1, TAPT1, MUCL3, ANAPC7, B4GALT4, GRWD1, MBP, KCTD20, CDC5L, TWF2, SAMD7, ZNF541, PDK3, SLC36A2, BOD1, AHCY, ADARB1, RUSF1, GTF3C5, AASDHPPT, APOL6, VSX2,
MAP4, SLC17A8, TSEN15, LACTB2, GHR, SF1, DCX, SPRYD4, ZNF223, REM2, AKAP12, ASB2, NOC3L, MED8, ABRA, TRIM7, WDR3, NAMPT, GBP3, SLC41A1, XK, GASK1A, GLUD1, PLCG2, TRIM21,
KIF7, NEK8, MCM2, CHMP2B, DENND5B, EPB41, CKAP2, ZSWIM4, ABCA13, GNPNAT1, GLRX, PURG, SANBR, ADCY1, RRAS2, SAYSD1, PXN, LAMA5, ZW10, KRTAP1-3, PEF1, B4GALT6, CFAP69, PATJ, DNAJB1,
PABPN1, ATCAY, EFNB3, KRTAP2-1, SIM1, ZFTRAF1, CERS3, BCL2L2-PABPN1, SLC4A4, TRIM65, TPCN1, SRSF10, TMEM38B, IDS, CDH17, DNMT3A, LMOD1, CNGA2, TRAPPC9, NCALD, DPH2, ZNF706, HMX2, C17orf107, TEC,
PSMC2, S100A7A, EGLN2, TULP4, DHRSX, NKAPD1, RPGR, TFDP1, TTC9, RASSF8, AIRIM, TMEM41A, SRSF2, RNF25, RHBDF2, GMNC, HIF1A, AKAP11, PPM1K, FBXW4, ADPRM, SH3D19, TJP2, BNIP3L, NUBPL,
DISC1, ACSBG1, RFPL4B, AGO4, PATE2, RBM12B, MRPS11, MCMBP, TKTL1, UBQLN2, RCAN1, ADRA2A, SUCO, H2AZ2, ZCCHC7, GTF3C1, RPTOR, RIPOR3, ZNF71, ARFIP2, CSPP1, MRPS6, ZNF461, CACNB1, KCNV2,
KCNE4, RPL10, PCDHB3, F13A1, ELK4, RAVER1, SGO2, ECHDC3, GATD1, WDR6, IL24, KLHL13, L3MBTL2, SF3B2, LRRC8B, MOCS3, CEP128, RBMXL1, TBC1D5, FAM9B, ADCY6, UBA5, ADIPOR2, RGMA, INTS2,
HSPA12A, KIF1B, ASB1, CYCS, RAD9B, NALF1, TEX35, TRAPPC6B, SASH3, SETDB2, EML1, STK17A, KIAA0753, NIP7, TRIM52, DCUN1D3, RASGEF1C, ZNF785, VXN, ZMAT2, GFOD1, TMEM50B, MED20, EGR3, PCDHB10,
SIRPB2, SMAD7, POLR2D, ZNF214, TNFRSF19, KLHL9, SLC25A13, FOXA2, OSBPL8, EDA2R, PKP2, FOXA3, CDC23, NF2, C5orf63, UBE3A, ARHGAP42, VGLL2, C1orf216, FAM120C, TDRD1, ZNF275, HYCC2, KRIT1, TIPE3,
RBM43, KAZN, SYT13, THNSL2, INTS7, NEBL, ERAP1, SCN2A, TIMM17A, MSANTD4, ODF2, ZPLD1, SERBP1

Gene list: hsa-miR-3926
Link: http://www.targetscan.org/cgi-bin/targetscan/vert_70/targetscan.cgi?mirg=hsa-miR-3926
